# developmental and epileptic encephalopathy 120

Organism: Homo sapiens
Source: Alliance of Genome Resources disease annotations
Evidence codes: IAGP association of genotype and phenotype

A developmental and epileptic encephalopathy that is characterized by severe infantile epilepsy, developmental delay, and intellectual disability and that has material basis in heterozygous mutation in the BAIAP2 gene on chromosome 17q25.

Associated genes (1):
- BAIAP2 (BAR/IMD domain containing adaptor protein 2): implicated, IAGP

Identifier: DOID:0051089
Synonyms: DEE120
Parent terms: is a autosomal dominant disease; is a developmental and epileptic encephalopathy
